Organism: Canis lupus familiaris
Source: Gene Ontology annotations
Aspect: cellular component
Evidence codes: IBA biological aspect of ancestor; IEA electronic annotation; ISS sequence or structural similarity

Genes annotated directly (1):
- AQP1 (aquaporin 1): located in, ISS; IEA

Genes annotated directly: located in, IEA (28):
MYO7B VIL1 DIAPH1 ACTN3 EZR CORO2A CUBN MYO1E ENPEP RALGDS DCXR CAPZA2 FLII PLS1 MYO1D SLC15A1 PRKCI LIMA1 SOAT2 MYH9 LCTL CDHR2 MYH14 PLEC USH1C
ATP6V0A4 NHERF4 SCART1

Genes annotated directly: is active in, IBA | located in, IEA (6):
SLC34A3, SLC34A1, SLC34A2, MYO1A, SLC2A2, MYO1B

Further genes annotated to more specific terms (22):
- GNA13 (G protein subunit alpha 13)
- PLB1 (phospholipase B1)
- CYBRD1 (cytochrome b reductase 1)
- GNA12 (G protein subunit alpha 12)
- PLD2 (phospholipase D2)
- NHERF1 (NHERF family PDZ scaffold protein 1)
- SLC9A3 (solute carrier family 9 member A3)
- SLC28A3 (solute carrier family 28 member 3)
- SLC6A19 (solute carrier family 6 member 19)
- CD36 (CD36 molecule)
- LRP2 (LDL receptor related protein 2)
- ACE2 (angiotensin converting enzyme 2)
- SLC75A1 (solute carrier family 75 member 1)
- CDHR5 (cadherin related family member 5)
- SLC6A18 (solute carrier family 6 member 18)
- TRPM6 (transient receptor potential cation channel subfamily M member 6)
- DRD5 (dopamine receptor D5)
- SLC11A2 (solute carrier family 11 member 2)
- SLC3A1 (solute carrier family 3 member 1)
- SLC7A9 (solute carrier family 7 member 9)
- SLC17A4 (solute carrier family 17 member 4)
- CELSR3 (cadherin EGF LAG seven-pass G-type receptor 3)

GO term: brush border
The dense covering of microvilli on the apical surface of an epithelial cell in tissues such as the intestine, kidney, and choroid plexus; the microvilli aid absorption by increasing the surface area of the cell.
Identifier: GO:0005903
Parent terms: is a cluster of actin-based cell projections; part of apical part of cell
Child terms with annotated genes: brush border membrane (28)
